Transcription factor: XBP1 (X-box binding protein 1)
Species: Homo sapiens
Database: ChEA3, Enrichr query co-occurrence library
Content: the 300 genes that most often appear with the factor in gene lists submitted for enrichment analysis

Co-occurring genes (299):
BHLHE40, NCOA3, EGR1, HSPA5, DDIT4, FOS, HERPUD1, MYC, CDKN1A, JUN, ITM2C, HSPA8, HSP90B1, TXNIP, DUSP12, CEBPB, B2M, NFKBIA, MRPS12, BTG1, ACTB, ATF4, HOOK2, DDR2, SGK1,
JUNB, PRNP, IER3, DUSP6, CTDSP2, VIM, SLC38A1, CCND1, MANF, IFITM3, KLF6, LGALS1, LDHA, FTH1, ZFP36, HSPB1, ATF3, ID2, ANXA2, MTHFD2, TSC22D3, CALR, P4HB, GAPDH, INSIG1,
SLC7A5, TRAF3, HSP90AA1, CSTB, SQSTM1, EPRS1, UBC, MRPS7, MTCH1, ACTG1, ASNS, ANXA1, GADD45A, BTG2, ZFP36L1, CD44, PXDN, HSP90AB1, IRF1, PHLDA1, NFIL3, S100A10, VEGFA, TUBA1B, ID3,
KLF4, TUBA1A, CD9, RHOB, SLC38A2, HSPD1, STAT1, EEF1A1, STAT3, TUBB2A, EIF1, PSAT1, MCL1, LITAF, SLC3A2, S100A6, RPL3, JUND, NDRG1, LRIG1, EEF2, ALDOA, GRN, HSPH1, ENO1,
AURKB, ANXA5, SLC25A21, ITM2B, RGS2, DDOST, SDC4, DNPEP, CITED2, PDIA6, DNAJB9, CTSD, GDF15, HMOX1, ID1, EIF4A2, GADD45B, TRIB3, BCL6, TAGLN2, ERRFI1, PFN1, SDF2L1, HIF1A, IFITM2,
CTSB, RPLP0, TRIB1, PPP1R15A, TFRC, CLU, PKM, PRDX1, TSC22D1, FN1, TPI1, LY6E, HMGCS1, AHNAK, LONP1, LGALS3, PABPC1, RPS2, H2AZ1, ATP1B1, RPS19, DDIT3, IGFBP4, RPS5, SOCS3,
TOB1, MT2A, TPT1, CD74, SLC2A1, DNAJA1, S100A9, CCN2, PDIA4, PRKCSH, RPL13A, DUSP5, CXXC1, CCND2, RPL12, THBS1, DLEC1, SOX4, CLIC4, CRELD2, APP, RPS3, ARID5B, CFL1, GNAS,
ARF4, H1-2, NFE2L2, GLRX, TSPO, SPARC, PDPK1, ICAM1, GARS1, GNPDA1, FASN, MYL12A, POLR1G, SOCS2, PDIA3, LDLR, BAG3, LGALS3BP, TOP2A, PHGDH, MAT2A, RPS24, NFKBIZ, DNAJB1, IDH1,
RACK1, RPS14, CEBPD, TMBIM6, ZFP36L2, PGK1, ETS2, TIMP1, DPYSL2, GLUL, HNRNPA2B1, CST3, IER2, NPM1, SERP1, SLC25A5, FOSL2, PPIB, CLIC1, EMP1, BNIP3, RAN, APOE, RPN1, CTSC,
RPS9, RPL19, TGFBI, TNFRSF12A, RPL10A, LAPTM4A, SLC22A5, HOOK1, CD81, ACTN1, FLNB, MYH9, CHAC1, DUSP4, CCN1, STC2, VSIG2, GSTP1, NPC2, YWHAZ, CIRBP, KRT18, NHERF1, RPL7A, DYNLL1,
PLK2, ISG20, YBX1, PRSS23, NUPR1, FABP5P1, EIF5, PDCD4, FTL, EIF4A1, PMAIP1, RRM2, WARS1, SARAF, GPX4, SOD2, SERPINB8, MLF2, H1-0, PCNA, RPL8, NR4A1, GPX1, KLF10, RPL4,
HSPA9, TIMP2, SH3BGRL3, RPS11, KPNA2, EEF1B2, CXCR4, IGFBP3, SQLE, RPL35, GATD3, S100A11, CAV1, RPL18, MARCKSL1, PPIA, SERPINE2, DSTN, SLC2A3, PPY, TUBA1C, KLF9, ATP5F1B, SERPINE1
